glucosylceramide metabolic process (GO:0006678)
Mus musculus, miEAA, GO Annotations indirect mature

microRNAs (1):
mmu-miR-181a-5p
